Organism: Schizosaccharomyces pombe
Source: PomBase single-locus phenotype annotations

Genes whose perturbation gives this phenotype (1):
- ter1 (ncRNA): ter1-STEloop (nucleotide_mutation, Overexpression, Western blot assay) PMID:26305931

Phenotype: normal telomerase holoenzyme complex assembly
A cellular process phenotype observed in the vegetative growth phase of the life cycle in which telomerase holoenzyme complex assembly is normal (i.e. indistinguishable from wild type).
Identifier: FYPO:0005537
Synonyms: normal telomerase holoenzyme complex assembly during vegetative growth
Parent terms: is a normal protein complex assembly during vegetative growth
